# Bartter Disease

Organism: Homo sapiens
Source: Enrichr library DisGeNET
Set type: genes associated with a disease
Resource: https://www.disgenet.org

Genes (29):
AGT AGTR1 AP3B1 ARHGEF25 BSND CASR CCHCR1 CLC CLCNKA CLCNKB CYP11B1 DBP EPHA3 HPS1 HSD11B2 KCNA3 KCNJ1 KCNJ10 MAGED2 NPS PPP1R12A PTH REN SELENBP1 SHBG
SLC12A1 SLC12A3 SLC26A3 TRIP13
